# Charcot-Marie-Tooth disease type 2D

Organism: Rattus norvegicus
Source: Rat Genome Database disease ontology annotations
Evidence codes: ISO sequence orthology; ISS sequence or structural similarity

A Charcot-Marie-Tooth disease type 2 that has material basis in mutation in the GARS1 gene.

Genes annotated directly (1):
- Gars1 (glycyl-tRNA synthetase 1): ISO from CTD; ISO from OMIM; ISO from ClinVar PMID:10732809; 1 more

Identifier: DOID:0110164
Synonyms: autosomal dominant Charcot-Marie-Tooth disease type 2D; Charcot-Marie-Tooth disease, axonal, Type 2D; Charcot-Marie-Tooth disease, neuronal, Type 2D; Charcot-Marie-Tooth neuropathy, type 2D; CMT2D
Parent terms: is a Charcot-Marie-Tooth disease type 2; is a autosomal dominant disease
